# vitamin-K-epoxide reductase (warfarin-sensitive) activity

Organism: Macaca mulatta
Source: Gene Ontology annotations
Aspect: molecular function
Evidence codes: IBA biological aspect of ancestor; IEA electronic annotation

Catalysis of the reaction: phylloquinol + a protein with a disulfide bond = phylloquinone + a protein with reduced L-cysteine residues.

Genes annotated directly (3):
- PRSS53 (serine protease 53): enables, IEA
- VKORC1L1 (vitamin K epoxide reductase complex subunit 1 like 1): enables, IBA; IEA
- VKORC1 (vitamin K epoxide reductase complex subunit 1): enables, IEA; IBA

Identifier: GO:0047057
Parent terms: is a oxidoreductase activity, acting on CH or CH2 groups, disulfide as acceptor
